Disease: HOXA1-related syndrome
Species: Homo sapiens
Database: GenCC gene-disease validity submissions
Identifier: MONDO:0011099

Genes (1):
- HOXA1 (homeobox A1): moderate (autosomal recessive, Ambry Genetics); strong (autosomal recessive, Labcorp Genetics (formerly Invitae)) PMID:8287791 PMID:11466434; supportive (autosomal recessive, Orphanet) PMID:18412118; definitive (autosomal recessive, G2P) PMID:16155570 PMID:18412118
